tRNA 4-demethylwyosine alpha-amino-alpha-carboxypropyltransferase activity
Saccharomyces cerevisiae S288C, Gene Ontology annotations

Catalysis of the reaction: S-adenosyl-L-methionine + 4-demethylwyosine37 in tRNAPhe = 5'-S-methyl-5'-thioadenosine + H+ + 7-[(3S)-3-amino-3-carboxypropyl]-4-demethylwyosine37 in tRNAPhe.

Identifier: GO:0102522
Parent terms: is a transferase activity, transferring alkyl or aryl (other than methyl) groups; is a catalytic activity, acting on a tRNA
Aspect: molecular function
Evidence codes: IEA electronic annotation

Genes annotated directly (1):
- TRM12 (tRNA(Phe) (4-demethylwyosine(37)-C(7)) aminocarboxypropyltransferase): enables, IEA
